Plastid envelope
Homo sapiens, Enrichr library Jensen COMPARTMENTS

Set type: proteins located in a subcellular compartment
Resource: http://compartments.jensenlab.org/

Genes (251):
DESI2, DRD4, HMBS, TP53, EXT1, CYP27A1, ZMYM2, AK8, HNF1A, SAMHD1, F2, GBX1, AKT1, MT-CO3, ALDH1A1, COQ9, PBX3, PGAM2, SLC6A3, IFT80, RHBDF2, EFS, LMX1B, NLE1, ADA,
PTX4, TUBA4A, ZNF346, HSPB8, TAF2, APOE, STX8, SNORA22, BGLAP, TYRO3, KLHL27, TTPA, SERPINA1, APEX1, GSR, ADAR, CRYZ, ST6GALNAC1, NPFFR1, PRDM10, BATF, GREM2, PYCR1, NAT8, PDCD10,
RETREG1, ELK4, FARP1, CACNA2D1, ABCB1, ADIPOQ, ABCA1, SAMM50, MT-CYB, CENPV, MAMLD1, CCN6, SLC25A1, IL20RA, LYPD4, LRRC25, PYGM, FGFR2, SLC25A3, EXTL3, YAP1, MC4R, CHURC1, CALM2, BDKRB1,
INS, VIT, GZMM, SERPINC1, CD248, ITGB3, SP100, SLC35B2, MPC1, RAB15, SLC45A3, HSA-MIR-424-5P, FECH, PNLIP, ALLC, DGKQ, PLXDC1, STAT3, ARHGEF17, SLC4A4, SLC4A8, OXT, RASD2, ALB, SNRPB,
ERBB2, HOXD12, PNMA1, HSA-MIR-10B-5P, PROM1, NPFF, WFS1, LTC4S, DECR1, DLD, WDTC1, MC3R, MYMK, ENPP1, MC5R, ADSL, PRAC1, DRD2, POLR2E, HSPA4, MSC, SLC25A46, STOM, CALM1, SPOCK1,
ITGA6, CTBS, XK, TOB2, FSD1, PRPF18, PDLIM5, SLC13A5, SRR, MOXD1, SLITRK1, CCR10, AGL, ZFHX4, OPRM1, PNMA6B, UBR1, NOTCH1, ALDH1A3, OPN1SW, IL20RB, IL19, NALF2, IGLL5, NUDT3,
AASDHPPT, ABCC2, GPI, IRGC, IL6, USP21, KNG1, UMPS, TIMM8B, HSP90AA1, WWP2, RPL23A, SLC26A2, CTSC, SFI1, C1S, CALM3, PSENEN, POU5F1, GGPS1, CXCR4, APOBEC3G, DELEC1, HOXD10, SCNN1B,
PTTG1IP, PAH, CTPS1, ITPA, AFF2, CRB2, GSTO2, TRPC4, MGAM, NANOG, NUMB, HDC, GDPGP1, IMPACT, FZD8, IGF2BP3, IGLL1, MYDGF, PLAG1, ABCG2, AP1AR, CYP26A1, PLK1, NAA15, SERPINA10,
MAPK8IP1, ADCY5, RHCE, PHOSPHO2, F5, CD47, CPOX, ZSWIM2, HIF3A, KANTR, HSA-LET-7C-5P, COMMD3, CIC, SLC26A3, TXNDC9, ALAD, SNORA80E, CACNB3, GRPEL1, PRDX5, CA7, BAG6, NOS1AP, EPCAM, PLUT,
CYP19A1, BARX1, AFM, TRO, NME3, GPA33, SLC22A3, MLX, KRT75, SYNRG, CREM, TYRP1, PES1, FH, CDSN, SCD, CD44, HOXA4, RRS1, TSPO, NPFFR2, YME1L1, CPT1A, U5, PNKD,
SOX2
